Organism: Candida tropicalis MYA-3404
Source: Gene Ontology annotations
Aspect: biological process
Evidence codes: IEA electronic annotation

Genes annotated directly (1):
- GAL1 (galactokinase): acts upstream of or within, IEA

GO term: galactose transmembrane transport
The process in which galactose is transported across a lipid bilayer, from one side of a membrane to the other. D-galactose is widely distributed in combined form in plants, animals and microorganisms as a constituent of oligo- and polysaccharides; it also occurs in galactolipids and as its glucoside in lactose and melibiose.
Identifier: GO:0015757
Parent terms: is a hexose transmembrane transport
